Organism: Homo sapiens
Source: TFLink, small- and large-scale evidence

Targets (3387):
ARHGAP1, ZNF585A, GINS1, TUBGCP2, GNE, MAP3K11, DEDD, KLK2, SMARCAD1, CHMP4B, CUL3, ERBB2, GATC, SRP68, DCPH1, RHOQ, MTF2, CHMP1A, AADAT, BBS10, PTGFRN, NFE2L2, C17orf58, CASP7, ASH2L,
RWDD1, TTC28, TBL3, BLOC1S2, SLCO4C1, WDR76, CDC14A, FBXL19, THAP10, CLK3, MNX1, FERRY3, ZNF770, TLE2, EXOSC8, MGRN1, SLC27A5, ZNF217, MAP2K2, TRAV8-6, DDX5, CCND3, LMAN2, TLL2, BCL9,
NCBP2, RAB11FIP2, DHTKD1, MRM1, UBE3D, RGS7, TOMM40, D2HGDH, ATXN7L1, DENND4A, MASP1, NOTCH2NLA, OCLN, TXLNB, RPEL1, NUDT19, TBCCD1, CCNG2, INTS9, ASIC1, B3GNT5, SLC19A2, TIGD6, C1orf74, PRPF31,
CBX6, ZNF808, AP4B1, FAM117A, MKRN1, DCLRE1C, DENND2B, ASXL2, ADCK5, SNRNP35, RPS9, KNOP1, CAND2, MIR9-1HG, LIG4, USP44, TMCC3, DDX51, FAM53C, JMJD1C, UBE2F, SPINT2, GPT2, DNAJB1, IFT20,
AASDH, DST, IFT56, VSNL1, HEXIM1, ZNF580, SPAG5, PKNOX1, NUMBL, ACBD3, FANCC, ZSCAN9, TFCP2, ING1, MYO9A, CD8A, QRICH1, RPL6, NAGPA, GFPT2, SSX2IP, SLC13A4, WIPF2, NUFIP2, TBPL1,
NEK8, GTF3C1, PRKAG2, GLI3, CWF19L1, ERN2, SEMA3A, AARS2, PTPN14, GRHL3, TTC5, PSMG3, TRUB2, HEBP2, KBTBD6, PSMD8, C15orf61, SH3YL1, SMURF2, CDIP1, PYCR2, COMTD1, MTRF1, PER2, ANXA11,
ZNF222, SPACA5, UQCRQ, FRMD4A, SH3BGRL3, ZCCHC4, HIF1AN, MYO1C, SHC4, KDM5A, FRMD4B, DDX41, VPS36, GFRA2, ZNF555, TUBE1, HIPK1, PGGT1B, MXD1, MRPL16, CDK1, ZSCAN26, CAMK2D, EFCAB14, TGFBR2,
RASAL2, MET, SLC3A2, ACP1, IQCH, NBEAL2, GABPA, ZNF646, ZNF232, COQ3, VPS9D1, CSNK1A1, IQCF3, MECR, MLEC, CFAP298, CUL2, THOC1, PCNT, SNAP29, ZNF254, HAGH, FGFBP3, FEM1B, XYLB,
GPA33, NUP205, TMEM106C, COPS5, PPP1R37, NBAS, FAM43A, ZNF518A, OSBPL9, E2F7, BMS1, CADPS2, SSNA1, TMEM170A, CZIB, GLIPR1L2, UBE3B, IPO8, NOSIP, VPS37B, RTEL1-TNFRSF6B, RFXANK, PSTK, UTP18, PREX2,
MYRFL, NASP, RELA, RMDN3, TRAPPC4, DPH7, TXNDC15, YTHDF2, ADNP, RABGAP1L, AGAP2, ARID2, ADGRV1, OGFR, TPK1, NDUFB3, MICOS13, SYNE2, LRRC40, LRRC59, HSD11B1L, ZNF382, SLC68A1, LYSMD4, SPEF1,
DOHH, TMEM70, MEF2C, SCG5, TRIM37, TTC21B, DMAC2L, TXNRD1, DMC1, CSRNP2, USP25, TMEM255A, TARS3, C1orf35, RPTOR, SIRAL2, H3C1, CSTPP1, BECN1, POLH, PCDH9, DNAJB12, ZNF165, HARS1, TIPIN,
BUD13, C14orf119, EIF2S3, UBA52, NACA, PCDHGA11, CREBL2, SPATS2, FLOT1, CPVL, IRX6, TAF11, CDK5, RNF138, ZNF780A, REX1BD, ATP6V1G2-DDX39B, GTPBP4, SUPT3H, FRS2, CDCA3, MLST8, FZD1, SLC35D1, WWP2,
TMTC2, ZSCAN25, PKIG, BBS4, SP4, THSD4, KRAS, ATP8B2, MID2, ANAPC2, HOXB1, H4C1, NFIB, USP3, ANKEF1, EIF3A, SMIM12, PHOSPHO2, NRDC, BDKRB2, TRIP6, UBE2O, LAMP1, C19orf47, ALDH1L1,
PPIC, CD63, RPF1, ZFP30, ZRSR2, ANKRD17, OXA1L, PLS1, TRIM4, RANGRF, CUL4A, PA2G4, DYRK3, SELENOH, SMIM26, LGI4, PPP1R9A, CMPK1, WDR13, CD2BP2, ZKSCAN8, ATP5MF-PTCD1, EID2B, KBTBD4, ZNF331,
GTF2B, PCCA, ANAPC5, MCEE, PTPN9, ELP1, NXT2, OIP5, STAT2, PATL2, GTPBP10, NR1H2, PCBP2, PHF8, TMEM33, RAD54L, ERC1, ATIC, SELL, LRRC8A, ABR, ACLY, CAMLG, ALG10B, SLC35E2A,
TDRD7, MEF2B, NCBP3, YAP1, SLC25A28, CLEC2D, GTF3C3, PRR4, ZNF721, METAP2, EXOSC3, ZNF410, PRELID1, SPRYD7, BZW2, ZC3H6, FOXJ2, VEPH1, CDCA2, MKRN2, RGS5, CDK4, GLIPR2, SEC22B, DDX3X,
IMMP2L, SPECC1, PARL, TTI2, ARAP1, ZNF655, CLNS1A, ZSCAN23, UBE2B, CCDC57, ARNT, DAB2, WRAP53, POC1B, PLEKHA6, ADAM15, B4GALT4, C1RL, GOSR1, GNB2, CARF, PPP6C, CDK5RAP2, RPL19, TRABD,
NEK7, EEF2K, SAMD4B, ELAC1, IFNAR2, PPHLN1, GLIPR1L1, ANTXR1, AP3B1, MGAT1, ELK4, INKA2, DNAJC25-GNG10, NAA16, UBOX5, DPF1, ERCC1, C11orf71, DMKN, ZNF747, ZFHX2, MTG1, VEGFA, MED13, ARHGEF7,
TOR1AIP1, STX4, ELOVL2, BORCS7, VPS13D, NKX2-1, POFUT1, WTAP, RPS16, KRT13, SASS6, ZNF846, PHF20, KAT5, ZNF649, CFLAR, CENPBD1P, TMEM14A, ZNF286B, TBC1D19, BDH2, CSNK1D, HM13, PDE4D, TMC7,
SSBP2, RERE, SNX17, NUDT13, TAS1R1, INPP5B, CPM, KIF9, TRAF4, ZNF92, ELOVL1, ZKSCAN3, PRKAB2, ZCRB1, PDE4B, ARID1B, TRIB3, SRP54, DPM3, PLD4, PARN, GTPBP2, BBS1, ZNF284, MRPL12,
KDELR1, MEPCE, VPS13B, TNRC6B, FASTKD1, CFL1, CDC16, SLC25A19, KIF21A, FXYD5, CLMP, PMAIP1, CFAP57, CLASP1, TAF8, DENR, PRKAR1A, TIMM29, ZNF225, TLCD3B, PNPO, PEBP1, AKIRIN2, TTF2, MARCHF6,
FNDC3A, MPLKIP, FBXO31, FAM168A, BBS5, RNF24, CATSPERG, RBM6, DNA2, IFT46, CXorf58, SLC39A3, WDR3, CFAP20, CDC34, ATF6, LEF1, NSA2, SMG8, CCT8, BACH1, SNRNP27, NFKBIB, ZMAT2, IER2,
FBXO28, DARS2, ZZZ3, RPS25, COP1, ZNF780B, ZC3H10, ALKBH6, ABI2, MCF2L, RAB40B, KCTD15, SCAMP1, NAGLU, PBX2, ASRGL1, DPP8, TM7SF3, RANBP1, PAFAH2, ADSS2, DCAKD, HECTD2, KLF15, RTN4,
PKD2L2, TTC24, ZNF782, MRPS10, FBF1, EEF1AKMT2, NPLOC4, ACTR3C, TSC22D4, CEBPG, CLEC16A, ANAPC16, ITGB1, DNAJC6, HCFC1R1, MSL1, INO80C, ZBTB21, BPNT1, PRDX4, FNDC3B, RPA3, SNRPA1, HMGB1, NAPEPLD,
ADAMTS17, YJU2, ARB2A, MRPL55, PNMT, RNF130, TGFBR3, VDAC2, LMF1, BATF3, ZYG11B, GMEB1, EIF5B, CUL5, AK9, PAAT, CAPS2, PPM1F, ERCC6L2, AQR, CCDC88A, SARAF, KLRG2, SNX11, GTF2H1,
TMCC2, ZNF609, UBXN2B, UBE2F-SCLY, CAPNS1, CHST4, ZNF787, ZFP64, GOLPH3L, TRPC4AP, SCAPER, ZNF274, VPS16, KLC2, C15orf40, KDM4B, SMG9, WDR18, SIX2, PRRG2, LRRC41, CASP8, RTL5, WDFY2, HAS2,
RMND1, RAP2A, DYNC2I2, DR1, LDHA, PTPRF, LPAR3, OCIAD1, EXOC2, POLG, ATP13A4, ERMARD, FIRRM, ZBTB37, HSPA9, KMT2B, CCDC90B, IL20RA, LRRC37A3, FILIP1, RPS26, GABBR2, TNFRSF10B, ARHGEF37, FBXO4,
ADISSP, NAE1, DRAP1, GRPEL2, ABL1, CTSA, ENDOG, DDX59, SSBP1, MRPL22, FGD4, SNAPC3, PIK3R3, ATF7IP, NOP10, PSIP1, CACNA2D4, SLC25A6, HIRA, MYEF2, YARS2, RPS20, KIAA0513, DHRS4, JTB,
RNASEK-C17orf49, EXO5, LMNB1, TOMM5, TLE6, ZNF433, RRP1B, HERC3, ZSWIM8, TNFAIP1, TMX1, DSTYK, MED4, ZNF829, DYNLT1, EPHA2, KICS2, ZNF821, MARK1, C9, FTCDNL1, TOMM22, PHAX, TSLIG3B, PLBD2,
RRBP1, TOB2, KLHDC9, GTF3C5, AGK, PYURF, UPRT, MAP3K21, P4HA1, MARCHF8, ATRN, MRPS22, ZER1, RCC2, BEND3, ZNF354B, MIDN, BRD4, C5orf15, POLR2H, NME1, ECE1, MIER1, THOC6, PHB2,
EED, FAAH, RAD1, TSPAN10, SLC25A51, ZNF511, EIF2B4, HSPA1B, OR10AD1, BORCS8, CIMAP1C, ZMYM6, LYSMD1, TMEM267, TIMM50, WDR24, NGDN, CITED2, C19orf53, MARCHF3, LRP12, IRAK4, DNM2, PPIH, FEM1C,
NUF2, NOP16, DTD1, MFF, ZZEF1, ZNF568, CFAP410, STING1, B2M, ARVCF, CPSF1, FOXQ1, ALG1, DNAJC8, ESYT2, CTSB, CRTC2, RPL10A, SCAP, VPS45, ZNF3, PTCH2, TMED4, MED21, SURF6,
KIAA0753, RIMOC1, FZD2, KRT8, CPSF4, DNAJB11, UBQLN4, PHKA2, RGS14, PARK7, STAG1, CEBPA, AGL, HOXB5, CKB, LMF2, MIGA1, ZMIZ1, ZCCHC7, SECISBP2L, ME1, RTL8B, SKP2, RPL41, ATP5F1C,
STRA6, PDE12, NDUFA11, NKAPD1, NOXA1, EFNA3, COG2, ZNF112, IGHMBP2, N4BP3, NAPA, MRPS15, VPS33B, TAF15, HSPE1-MOB4, ACTR6, RPL34, POLR2J, KCNK5, TMEM101, CCDC146, QKI, ZNF529, CDADC1, SLC25A53,
TWSG1, ZNF606, METTL25, MIS18BP1, AOPEP, C1orf105, FAM124A, ARHGAP32, DOC2A, PDAP1, ATP1A1, BAG6, CTNNA1, MT2A, TRMU, ATG101, TUBGCP3, ATP6V1G2, MYL6, VTI1A, STXBP5L, CHD9, CCAR2, POLR3B, SCO2,
IDE, RAD9A, ACTL6A, SNX12, EXD2, MRPL35, ZNF792, ILRUN, SRP9, KAZN, ANO4, MOK, SMIM8, ASAH2B, ZNF644, PSMC3IP, DHX58, PCNX3, DCLK2, GAPDH, NFAT5, ITGB3BP, TADA1, BANF1, KLHDC3,
YBEY, GTF2H4, KMT2E, RPL17, ATP9B, YIPF3, PSORS1C1, METTL1, LRRC28, FIS1, NXN, MRPS33, ZNF704, LRRC42, RPS4X, PPM1L, ENAH, POLR3D, EIF2D, CAPZA1, IRGQ, TAF13, ZSCAN22, ECI1, DGKA,
DNAJC3, GOLIM4, TMEM254, C4orf46, FRG1, CYB5D2, ABCD3, ZNF256, CNIH3, TSPAN31, DCBLD2, METTL4, GPR6, CXCL8, APBA3, IBTK, PLK4, CPSF3, GPR160, GRIN1, PITPNM2, AP2B1, PIP4K2B, TCF3, TAS2R14,
EZH2, STXBP3, ACHE, SLC4A1AP, PDZD7, ATF7-NPFF, GLUD1, C2orf42, PAFAH1B3, WDR83, PIGO, COL24A1, ZNF573, NAV2, ANKRD54, MAD2L1BP, DHRS13, HIGD2B, NVL, ZNF507, SLC7A2, TMCO1, JRK, WIZ, RPL38,
DHX33, UBE2Q2, IQSEC1, TMEM134, POFUT2, KCTD10, FAM227B, PDZD2, PNPLA8, LRPPRC, APH1A, DDX46, TERF2, TBC1D5, PGD, ABRAXAS2, CASKIN2, SZT2, RAB7A, CAMSAP2, KBTBD7, C1orf159, COA1, HLA-DMA, BTBD1,
YARS1, VWA5B1, TMEM231, MGLL, GAS7, TRIM45, ANKS6, TFPT, ZNF571, PHIP, LIMA1, ZNF26, MATR3, TMEM260, MFN2, CASTOR3P, COG4, FAN1, PRAME, CDK8, SLX9, RUNDC3A, KATNAL1, AHI1, KDM3B,
COQ4, STEEP1, IQUB, MRPS23, ZNF197, IDH1, SMARCD2, SART3, ATF3, OTUD7B, NFE2L1, ATCAY, DET1, SPG11, GET4, GEN1, CCDC3, MTERF4, SLC46A1, MDC1, SH2D4A, TCP1, NUDT5, H2AC25, SOX8,
MOB3A, ADNP2, SBK1, EPHX1, SOD2, ZNF212, RHOBTB3, ENO3, CCAR1, PAXIP1, DNAH2, SF3B3, GFRA3, IFT38, RFTN1, HMGN4, SDK2, TFE3, MRPL27, NUDT3, RRAGA, MEGF8, OVCA2, PES1, ARID3B,
TOMM20, NLE1, PEX16, PRIM1, ZNF613, BRAP, ZNF394, DDN, TMEM45A, MCC, CCDC7, MRPL13, CGGBP1, SUPT5H, ZWILCH, HSD3B7, TRDMT1, CDK16, CCT6B, ARK2N, PTOV1, ZNF566, DDX18, NFATC3, RNF7,
KANSL3, NSUN5, GUSB, ENTPD1, POLR1G, FAM3C, PAF1, TBC1D4, PRMT9, TNPO2, KCTD5, GPN3, UTP3, KMT2C, ACP2, DPAGT1, CDK5RAP1, TMUB2, STRN3, SYNJ1, COX15, MAP3K3, BOLA3, CFAP52, BRPF1,
PXN, KIAA1143, METTL9, PTPRM, POC5, MBTPS2, MCM3AP, LMBRD1, ZDHHC14, MRPL18, SMG7, PLEKHH1, PARG, PIH1D2, ZNF277, IFT25, LRRC49, RPL13, NEIL1, PRKCSH, LBR, SSR4, FAM174C, SRRM3, LRRFIP2,
HNRNPF, ZNF827, JOSD1, VPS35L, POLR1H, AP1G1, NEK2, INO80B-WBP1, CCDC12, GFI1B, PCIF1, GFM2, FAF1, NDUFV3, RAB11A, POFUT3, METTL2A, TRIB1, PGS1, COL9A2, TSKU, TRAM2, STRADA, MRPS21, HACL2,
ASF1B, DERL2, HIKESHI, SPNS1, NDUFC2-KCTD14, AP1G2, FANCE, CLN3, KIAA1671, PPP6R3, RPS27, CPSF2, SRFBP1, RPL27, PSMD11, NUP188, OCEL1, AIRIM, KLHL23, KRIT1, NEMF, SSBP4, B4GALT7, PCNX1, EFHC1,
STX16, CYB5R4, DPH1, PRPF18, RBM45, ZNF684, NRXN2, ZNF485, IPO13, ASAH1, MED26, ETV2, MICB, CDC37, AGGF1, BRCA1, H2BC11, MNT, INTS3, EPC1, AARSD1, EYA1, KANSL1, ARRB2, TATDN3,
UXT, LOX, IRF8, DYRK1B, C6orf118, ZCWPW1, NUP153, ALOX12B, GDF5, ADGRE5, USP37, TMEM116, CIT, SRP19, TIMELESS, NFKBIA, PDXDC1, FOXJ3, POLA1, DDX47, ATP5PF, HPS3, TDP2, HDAC5, RHPN2,
MKRN3, DCP1A, KATNIP, USF1, TMEM69, COPB2, HMGXB3, VPS26C, ATAD3A, CHFR, RBSN, DGUOK, DRC2, RBFOX2, GLCE, SEMA3E, CACNB2, DBF4, FBXL17, TRUB1, MMAB, CALM1, PUS1, HMCN1, ZKSCAN4,
VDAC3, ACTG1, GLI1, IPMK, CDK12, MAST2, SENP8, PNISR, SAR1B, STX6, JADE2, TMEM126A, METTL2B, ZBTB45, GPBP1, SLC25A5, ATP6V0A1, FOXRED1, TP53RK, GLDC, ZNF709, WBP4, CDC42EP1, TBC1D2, KDM1B,
RPL17-C18orf32, HNRNPU, ADRM1, NDUFAF5, ZBTB35, ACAT2, REEP3, HAX1, KIAA0319, FMO5, ACTN1, CLASP2, PRRC2C, KDM1A, TRIM47, ZNF583, HRCT1, SPPL2B, BCL2L1, TBC1D13, DSCC1, ERAP1, POLR1F, ELP3, LBX1,
CALM3, RIF1, UBE2L3, PSMB6, EOGT, NDUFB7, ADPGK, PFKM, KIF15, SH3GLB1, TMEM209, CIC, ULK3, DEPTOR, E2F6, RRP15, ZNF224, TRNAU1AP, RTTN, PPM1H, ZNF582, MARK4, TCEANC2, DLX6, CCSER2,
ECH1, TRIM39, TFAM, GABPB2, INTS7, FCHO2, FBXO38, SULT1C2, ZBED6, STEAP1, RNF185, UQCC6, TRIM2, CEP128, OTULIN, OBSCN-AS1, NOX5, RAMAC, ZC3HC1, KCTD18, RPL4, PEMT, PROSER3, LRRC61, C18orf21,
G3BP2, FOXO6, HUS1, CENPE, NBPF1, LMNA, AKR1A1, FASTKD5, ZNF875, RPS7, SLC25A37, RCE1, ZNF24, MTTP, FUBP1, SCAF11, MCCC1, RABGGTA, RSAD1, PDCD2, TNPO1, LRFN3, OAT, ENPP3, RSBN1,
PDE6D, COPA, ODR4, SEC13, MACF1, LURAP1, RBBP9, MYLIP, LUC7L2, HOMER2, ANKRD46, MTRES1, PPP1CC, CTNNAL1, ZNF790, CCN1, NUDT18, ELAVL1, P2RX5, KLHL20, GPSM3, STX3, FBXW7, PPP1R12C, RAF1,
TRIO, ZBTB41, RFC3, SORBS1, TLX1, PPIL3, TRIM33, KLHL18, ZNF622, TYMS, TSFM, SUPV3L1, FNTA, USPL1, KCTD8, CAPN10, SPOP, BLOC1S1, ZNF596, SLC31A2, SND1, DMXL1, TBC1D22A, TMEM59, ASB5,
COPS7B, ACOT13, EGLN2, DIS3L2, ASCC1, IL20, USP15, TBL2, NIF3L1, PTK6, HLTF, TMEM222, ANO6, TSLIG2, WDR62, PITPNM1, AFF4, DAZAP1, ZNF736, FBXL12, NDST2, DNAJC24, SCP2, VARS2, GMNN,
HTR3A, LRRC46, CRBN, SHARPIN, DLX4, UIMC1, ANKLE2, EBNA1BP2, PRDM5, FUNDC1, NSG2, RNF123, CLN6, MYORG, SLC11A2, ZMYM1, AMDHD1, TEDC1, GPAT3, FAM13A, SUDS3, KCTD9, KRR1, RHOT1, MYO5C,
NKIRAS1, ZC3H11A, FCHSD2, TMEM87A, SPRED2, COX7A2L, CTNNBL1, ZMPSTE24, SNRPD3, TBC1D28, DNAJB4, PRPSAP1, RAB3C, CEP135, NCOA4, DOCK4, RBBP5, SLC16A1, LYPLA2, UBE4B, RAB24, IPO4, ZNF554, PTER, GFI1,
TENM3, TARBP2, ANKRD7, MRPL42, RGS20, PBK, ANKRD24, PARP6, SPAG17, ZNF408, UPK3BL1, FLI1, PSD3, AGBL5, VSIG10, COL14A1, ART5, MRPS35, ELF1, RINT1, PHF3, FAM120B, CHCHD2, TSC1, SKA1,
USP30, DISC1, GCDH, CEP162, RBM17, AAR2, CACNG8, EEA1, BLOC1S6, ZNF227, NRG2, MTHFR, TOMM40L, PDK2, S100A2, ZSCAN31, AMACR, ZFYVE1, BRIX1, TP53BP2, KDM8, CFAP68, TMEM87B, FAM32A, RUSC1,
SLC25A1, DNLZ, SLC25A23, PTP4A2, CHEK2, ARHGEF1, BBIP1, LCA5L, PEX12, TMEM138, TAF3, SRSF11, C11orf52, RITA1, CABIN1, RNF145, MCOLN1, GPR158, MFN1, ADIPOR1, HEMK1, TSNAX, ZNF789, PNPLA6, UCHL5,
STK40, SPATA33, INTS4, U2SURP, LSM14A, PRMT3, MCM6, ELOVL5, TM2D3, MC1R, NECAB3, SUGT1, NEK9, BUB1B, ZNF223, EMX2, CSF1, UBXN6, HOXB9, DELE1, COPS4, PUM3, VWA8, PTCH1, CDKL3,
DCAF16, NSFL1C, DHRS3, ZNF521, CLN5, ZNF891, PROCA1, TARS2, DESI2, ITGB1BP1, KLHL42, PCBD2, PRSS35, COMMD2, SRBD1, MPHOSPH9, ADHFE1, HBP1, NFX1, SLC24A1, ODAD2, FKBP14, SREK1, POLR2C, DHX8,
RUBCN, PDGFD, TCTN3, IMMP1L, MDH1, CDC42EP4, RPS3A, IKZF4, BUD31, COPB1, COQ10B, FADS1, COX16, TRMT1, TBL1X, PACSIN2, PEX3, PSMD9, MRPL3, NOL9, ZNF570, RCAN1, ZDHHC6, NKIRAS2, MPZL3,
PMEL, KAT7, HELB, TFEB, TCF12, ZNF473, C17orf75, ARHGEF12, VAT1, MRPS12, SATB2, EDNRB, PUSL1, PSMD3, SHKBP1, PPP6R1, THRAP3, CBLL1, UBE2V2, TMEM248, NUSAP1, ILF3, ESF1, CDC42SE1, RNF121,
TIMM23B, GEMIN7, NMNAT1, AKAP7, BHLHE40, ALDH3A1, ZNF775, NDUFS3, KIF1B, AURKA, RPL29, GRB2, USP18, CPE, TMEM168, ZNF207, CCDC25, NEURL1, RTEL1, FSIP2, CFAP73, HOMER1, GUCD1, ZNF25, CLTA,
WDR26, ABHD13, PURG, ADPRHL1, LRP3, BCO1, ENDOU, SNX14, BUB3, RPL26, ANXA2R, PYROXD1, MRPS11, ST7L, EME1, JAK1, ZNF391, RMI1, ZNF273, MUTYH, DNAJC18, SLC35E1, JAGN1, CIAO3, SERP1,
RPS6KA2, C5orf52, ZFP82, DCP1B, ZNF431, GJA1, SLC44A1, UNC13A, STC1, PLEKHM1, DARS1, RGS16, UBR4, PRSS23, MAML3, SYTL2, PDE8A, DNAJC2, DLAT, NR2F1, AJUBA, VAPA, POLR3E, THOC2, WDR31,
MICU3, LTBP1, FLRT3, NDC1, SUPT20H, SRRM5, GEMIN6, CDC50A, BCL2L2, TCF7, R3HDM2, XPO6, TTC23L, CENPP, CDK19, VAT1L, GALK2, MED23, UQCC1, RASGEF1B, CASZ1, NECAP2, DUSP11, SRRM1, POLR2J3,
C2CD2L, CNOT2, TAF1B, DCAF11, KIN, INSIG2, CCDC192, CPEB4, OSBPL7, GORAB, DLL3, SIRT4, NDUFAF7, ZCCHC24, NR1H3, EAPP, IRF9, NOC3L, CMTR1, C21orf58, FOXP4, SON, EIF2S1, TOLLIP, STUM,
CEBPZ, CCDC71L, EPN3, MAPK9, PSCA, PRKRIP1, ZNF10, COQ10A, RETSAT, PRR14, REPS1, UTP11, MTHFD2L, THAP7, CFAP221, RPL26L1, GCLM, CFAP298-TCP10L, INTS5, MPHOSPH10, VANGL1, ALKBH3, MRPL53, IDH3A, RND2,
HROB, OGG1, PDE4A, DHX16, RAPGEF6, VPS72, ZFAND5, UBE2I, ALDH1A2, NDC80, ZNF696, ATP2B4, RNF220, MTMR9, CSPP1, ATP5MC3, ANK1, HDAC9, JAK2, EIF3F, TIMM44, ZDHHC17, SLC7A7, SH3GL1, ZMYND8,
PTPN21, CCDC159, ISG15, ZCCHC9, PPM1D, GRN, CCDC106, EIF4E2, NDUFB2, RANBP2, LASP1, CCT7, ANKRD27, PSEN2, GPBP1L1, SYNCRIP, ERGIC2, CEP131, POLR2A, DDX1, SLC35A3, ZNF793, OSBPL8, MRPS18C, ZNF280C,
LHB, CITED1, JAKMIP2, NOP2, ZNF30, MRO, FAM185A, MTBP, NDUFV1, C2CD5, CDON, MTPAP, ARHGEF6, PLEKHG2, UMAD1, WDR4, ZBTB40, ATP5MF, FAM222B, GSG1L, CUEDC2, STAU2, PNMA2, XKR6, ARF1,
E2F4, ZNF579, NSL1, ZNF576, VRK2, ITGA5, CCDC38, STX10, PUS10, RAD51AP1, GOLGA3, CSTF1, CCNG1, PIKFYVE, PIP4P2, CLCN3, EMC3, KIF1C, FLT3LG, SVIL, RRS1, WDR89, TMEM242, SNRPB, RNASE11,
SLC4A2, HMBOX1, MTCH1, PIGG, WDR25, SNX2, CDH23, NR2C1, CFAP74, CCS, RERG, SETD4, PROSER1, MAP4K1, MIS18A, NUP155, C10orf143, MPND, GINS3, GPR3, EXOSC6, ATXN7L3B, ZNF707, NSMCE4A, POC1B-GALNT4,
IFNAR1, HEXIM2, CDC25C, STX17, IGFL4, EXD3, SQSTM1, CDC42, RPS13, ZFAND6, TOE1, PDCD6, FAAP24, KPNA5, EP400P1, PTBP1, MDN1, GRK6, USP48, NDUFA6, ZNF404, ABCB9, FANCL, MAX, CT62,
IMPDH1, ZNF623, INPP5K, NDUFAB1, SLC14A2, ZNF502, PCSK6, G6PD, DHDDS, UFC1, ADRA1A, PCM1, NCBP2AS2, MDP1, NEDD4L, FAAP20, SREK1IP1, VSTM2L, APOL2, ZNF429, ZNF768, C19orf12, SLC26A6, SRPRA, UBR2,
BRINP2, BRI3BP, MFGE8, HELQ, CARD10, PPP1R11, NR2C2, NR2F6, MRPL44, COMMD4, HOXC5, G6PC3, ATAD2, SGMS1, ARPC3, STARD13, PRMT7, VPS25, TAF5, RBPJ, NUDT9, UBR1, LDHB, IST1, STX16-NPEPL1,
NSRP1, WDR83OS, ACSF3, MCRIP2, TLE1, XPNPEP1, ATP5MC2, BANP, OPA1, SDSL, MRPL51, RPUSD2, COIL, NECAP1, ZBTB6, RPL11, PPP1R13L, SLC25A21, LAMTOR2, PLEKHG4, SCAMP2, STX18, YES1, DNAJC7, ACOX3,
GTSE1, SUSD1, ATPAF1, SPRYD4, FANK1, TUBB4A, EOLA1, DLC1, PKM, SEC23B, CST9, RAD9B, TBX18, YEATS4, NDUFA12, SHF, EMB, ZNF350, ZMAT5, ALG5, ZNF383, LSM5, MON1B, CHCHD3, CNOT4,
MRPS16, ELP2, ACP3, TTC32, SNIP1, NLRP1, RGS9, PEX14, SMG5, SLC33A1, ARMH3, STRC, FRRS1, PFDN4, RABIF, HSPG2, MTMR14, PSMB7, PPP2CA, ITPA, DDX39B, EIF1AD, MAGOHB, ZNF567, FAM216A,
BRIP1, TM2D1, TASOR2, MYO1A, EMG1, DEPDC7, PLEKHM3, ZNF628, NBN, ACIN1, NCOR2, SKIDA1, PITX1, LRRC47, RSL24D1, H3-3A, CHST11, DRG2, CFAP206, UBL7, CNTRL, DUSP19, PSMB3, SAYSD1, CCNC,
ATG4C, C19orf48P, SHOC2, HSD17B11, MAP2K1, ITGA7, BPTF, TPD52L1, MST1, ZNF280D, MIB2, PPP3CB, TAMM41, GFM1, MRPL39, MRPS14, FUNDC2, MAF1, CORO1C, TJP3, SLC2A4, PHACTR1, PPP4R3A, SOCS2, PTPRG,
TSC22D3, SOX7, CLINT1, TACO1, HMGCS1, OXCT1, CTNNB1, RPS12, ZNF181, GIPC2, POMP, SLC25A15, SLC7A6OS, ATP1A3, TM9SF4, PCNX4, MCAT, HEMK2, ZNF292, SNRPD1, VIRMA, AP4M1, TLE3, PDXK, FOSL2,
MAN2C1, ZNF688, HSPA1A, PAM16, TMA16, GPRIN1, ATP6V1D, HOXD8, KLHL32, CUTC, NBEA, NCAPD2, TEX38, SRSF1, RPL37, POLR2M, TSR1, ARIH1, FBXO3, NDST4, GALNT10, UBE2H, PRR11, SDHAF3, MRPL38,
PSMD12, SUPT7L, TLK2, RBM4B, OPTN, POLR3C, UBC, RBM47, LMBRD2, HARS2, MTFR2, SYMPK, CALR, HSPB6, DNAI4, PIDD1, FAM241B, PRCC, SRCIN1, DRG1, TMT1B, RING1, TCERG1, IGFBP5, AHCYL1,
ZNF234, ASF1A, BIVM, ZNF879, SEPTIN6, CERS5, EXTL3, NOP53, EFCAB7, C11orf68, SEC11C, MYO3A, CLIP1, ABCF3, C19orf38, ERAL1, PML, ANKRD40, YAF2, PIPOX, DDX55, LEMD2, GABARAP, GXYLT2, OGT,
SACM1L, SCAND1, U2AF2, CHD3, TRAM1, EPRS1, DPY19L4, PNPLA7, PAIP1, TSHZ2, COMMD3-BMI1, ESS2, RNASEK, ODAD3, MTRFR, CRKL, NBR1, KMT2A, PHF7, IPPK, COX20, PFDN6, SMC6, ARPC1A, MEA1,
TRIAP1, PHGDH, CDC42BPA, TXNDC11, MEF2A, RASD1, DUS3L, TDH, DHRS7, ETFBKMT, TMEM135, ABCA2, NRM, HDGF, SIRT2, RTN4IP1, CDIPT, GARS1, INTS8, VPS29, KIF13B, SMARCC2, CTTN, AKT2, SGF29,
TBX6, MTUS1, TPGS1, CXXC4, TMEM128, COPS2, MBTD1, ZNF616, TMED2, FAM20B, YIF1A, SEM1, CWC25, USE1, NOL12, UBE2T, RPL27A, PRMT5, RNF187, RIBC1, STARD10, RFFL, CENPF, GADD45B, TMEM63A,
ALDH7A1, ZNF460, ZNF184, RFC1, SLC6A6, CDO1, DTNA, B4GAT1, TGS1, GORASP2, SMG6, TRIP12, SLTM, ZNF276, COPZ1, HTR5A, NME2, ANKRD13A, ZNF839, ACTR3, NUB1, SIM2, SETD5, CCBE1, VPS33A,
DCUN1D2, PRDM6, TRPC7, MCOLN3, MDM4, ERBB3, WDTC1, TIMM22, DIAPH1, KIAA2013, MYCBP2, SPEN, SYVN1, PRKCE, SOBP, MRPL40, BCAR3, HINT3, HES4, SEC16B, LACTB2, NUCKS1, LSR, MORF4L1, KAZALD1,
AHCYL2, TRMT44, UFL1, MPHOSPH6, LRRC37B, FBXO22, EIF5A2, PIGL, TOP3B, VSIG8, MRPL41, BLOC1S5-TXNDC5, ISLR2, WLS, INCA1, USP35, HSPBP1, C3orf38, FAXDC2, GDF9, DDX54, UBA2, CDC6, NFKBID, RWDD2B,
ZFPL1, RPL23A, SMC1A, TNFAIP2, KDM3A, NCAPG, RARS1, ELMOD3, ZNF337, GSK3A, XKR9, GLUL, ATXN2L, LIN37, CCNJL, TRIP11, EIF3M, LONP1, TSLIG3C, EWSR1, CLPB, LYPD5, MPP7, SVOP, HIVEP3,
CSGALNACT2, CNBD2, CELF1, ZKSCAN2, TMEM41A, IMPG1, UCHL1, NET1, NEO1, TUT1, SLC39A11, KLHL12, OLIG2, DUSP12, ZCCHC2, NLRX1, CFAP418, EEF1G, WDR11, ZNF569, FGFR1, MACIR, CAMK2N1, WDR55, ECHDC1,
SAAL1, RAPGEF4, CNTNAP2, HDAC2, GGT1, WDR36, IREB2, TRPV2, ZNF689, PLAC8, POP4, HJV, RACGAP1, TMEM79, TEFM, DOP1B, DNAJC1, CCNQ, PRH1, SYNRG, PPP1R12B, WRN, CALM2, PSMC2, PLEKHG5,
TRMT13, KDM5C, CNOT9, SYT14, STAT6, SNX3, PAXBP1, GANC, SLC25A16, DCTN4, KPNB1, ALCAM, CHEK1, FSAF1, GRM2, NOL7, CCNO, ZNF335, DNAI1, PLCXD1, ACAP3, PSMC1, CTXN2, C9orf43, PROZ,
ASH1L, HPS1, CCDC174, GNG4, AGO3, MITD1, C5orf34, SARS2, NRBF2, SCAND3, SUGCT, PHF21A, APOBEC3D, TTC4, FDXACB1, MTIF2, LOXL1, PIANP, INTS1, VCPKMT, MED8, EME2, EMSY, KCNIP3, PDS5A,
CIMIP5, ATOSA, HPS5, MNAT1, ARMC8, PTEN, GART, MRPL58, CASC3, KHSRP, ANXA4, FAHD1, METTL18, DNM1L, SLC35E4, AP3S2, MED18, GIN1, EEFSEC, DYRK4, RSRP1, MRPL48, LY6K, ABRAXAS1, MRPL30,
TATDN2, FAM229B, RABAC1, PDP2, PTCD1, ZNF629, RSPH3, CAAP1, PLEKHA8, BRAF, IZUMO4, WARS1, EML2, PCLAF, DUS1L, BLOC1S5, ELP5, SPAG4, ZNF641, MEX3A, DNAJC28, ZNF44, TMEM121B, CREB3L2, DZIP1L,
EEF1AKMT3, PARP2, PRKAA1, DYNLT2, ZNF283, ARG2, NCOA3, PPP1R3E, TRMT10A, LLPH, ESYT1, INTS10, GPRC5C, ARIH2, KIF2A, ASB6, ARL8B, SLC2A1, HSPA6, KCNIP2, THAP5, MINDY1, SDR39U1, ACOX1, ZNF501,
ACTR8, ANKRD18B, SPEF2, SEMA6A, LRWD1, AVPR1B, RNF14, RIOK2, RIC8B, USP22, SGSM1, TM9SF2, RFX1, THTPA, TMEM54, ZNF850, ETFDH, CENPU, KIF2C, AGPAT3, KLHL27, CAVIN1, SEC31A, SMAP2, PTRH1,
CORO2A, DNAJC25, IGBP1, SLC39A13, RCC1, CENPL, FBXO36, SLC30A6, UBB, AVPI1, OSBP2, MKS1, CCDC88B, COX7A2, OASL, ATAT1, DYNLT3, EXOC7, PRC1, INTS14, ZNF791, ADGRL1, NPR1, ATP5IF1, RRN3,
SEC14L2, CAPN2, C12orf76, ARL6IP1, SNF8, HSD17B6, HPSE, ENC1, MAP3K7, MRPL21, RAI14, PCSK1, LTBP4, NRSN2, SH2D5, YWHAE, TUBGCP5, PFKP, AFG1L, RHBDD3, BTAF1, ATE1, ATG16L2, ZNF593, TNR,
GDAP2, ZNF417, VTA1, CISD1, PDCD6IP, NEU1, CATSPERD, DUSP6, ZNF511-PRAP1, KIAA1586, SFSWAP, MTR, MVK, CREM, PINX1, ZNF302, SLC9D1, TDRD3, DUSP14, C5AR1, PLXDC1, PGAP1, ANKIB1, CCNE1, FHIP1A,
OSMR, TNIP1, MTOR, MRPL34, TSNAX-DISC1, LMNTD1, KRABD2, ASXL3, PRPH, MRPL1, FOXD1, CSNK1G3, TUBA1A, MED14, DYNC2I1, PIGC, SMARCE1, TCEA1, SULT2B1, CCDC77, WAC, POGK, TXNDC9, TMEM68, RAB5B,
FNTB, SZRD1, PI4KA, PCID2, EIF5A, DPP9, LUZP1, ARID1A, ARFGAP3, ETHE1, TSEN2, GPX8, PSPH, MLLT1, DPH5, CELSR3, DNM1, ZNF221, SLC22A11, PACC1, MRM3, BORCS7-ASMT, TIPE1, SLC6A12, FKBP10,
DGCR8, BRWD1, HMGXB4, RNF113A, EEF1A1, APOO, CDCA5, NOC4L, SETX, CHMP7, MAP1LC3B, PPCDC, TVP23B, C11orf65, IL6, CCDC157, MARCHF7, STX8, CARD8, FAM3A, TTC16, IL10RB, SPAG9, COPS7A, EPB41L4B,
SYNGR4, SLC39A2, TENT2, NF2, SLFN12, NRDE2, LRRC8D, RCOR3, SVEP1, PEX13, MUS81, CEP250, YBX3, METTL26, TCTN1, SH3BGR, PLCXD2, STOML1, SGK1, APTX, KRABD3, MPI, MRPL54, EIF2B3, MFAP3,
ATP5MJ, SF3B6, P3H3, TPRKB, KRTCAP2, ARHGAP19, RPL37A, SNUPN, PSMC3, ESD, NCAPG2, SNRPB2, RAB37, PCYT1A, PLEKHG1, DHX40, NPRL3, RPL5, FRAS1, CEP120, HOOK2, TSEN15, IDH3G, RAD18, GNAL,
RO60, UBE2J1, EDC3, EIF3K, ARID5B, NDUFS4, TAFA2, FMO4, XRN1, MXI1, RPS14, C19orf25, USP54, SCAMP3, NHLRC3, RUVBL1, ASB8, DBR1, CEP95, DAAM2, LTBP3, PPP2R2A, SLC25A48, STAT3, PCSK5,
MORF4L2, SIPA1L3, TMPO, MRPL45, RAB18, YIPF2, PIMREG, TRAJ7, BOLA1, HNRNPD, WDR46, NCOR1, MIS12, SNX18, NUTM1, RPS19BP1, ZNF268, COQ8B, SIN3A, HEXA, ARHGAP22, ARHGAP24, ARL6IP6, MCCC2, CACNA1A,
NICN1, GTPBP3, ARPC2, BCL6B, PAMR1, ADPRS, MRPL33, CTDNEP1, TRIM26, LYSET, SIL1, AP2A1, THBS1, BRD2, AKAP3, PMVK, REXO4, IGF1R, C1QBP, C12orf43, RANBP9, KLHDC2, FER, DCLRE1B, GNPAT,
LSM11, IFRD1, ZNF490, S100A11, FANCG, SUMF1, CCDC97, COQ5, ABLIM1, PSMG1, TERF1, WWTR1, PRKCQ, DMAP1, SNAPC2, MRPL24, NOL11, HPD, NT5M, ALDOA, TPR, PITX2, DONSON, DDX50, ANKRD10,
DTWD1, QRSL1, NUBPL, ZNF426, CLTC, CXXC1, ZSCAN30, ZBTB11, NFKB1, LRIG3, FN3KRP, STX11, BRF2, MON1A, RPL15, TXN2, TMBIM6, PITX3, ZNF443, GPR137, SMARCD1, ZSCAN12, ACTR1A, TOB1, SLC9A1,
GOSR2, WDR90, NFRKB, RAB9A, HSPE1, EPB41L3, PLOD3, RND1, WDR43, NOTCH1, ZNF784, CDC123, ARL14EP, WDR93, ZNF674, PIERCE1, GABARAPL1, ARHGEF25, ERCC5, LSG1, NDUFAF1, STK10, FMC1, TRIP4, WDR70,
ZNF540, TMEM259, SOS1, PRPF40A, VEZT, WASL, LNPEP, NCAPH2, DDIT4, ARHGAP28, IFTAP, ZBTB14, CETN3, HNRNPK, REV3L, ATN1, DDX23, SCNM1, BICD1, B3GNT8, ZNF786, STAT1, TRIM38, SENP1, ORC5,
PLAGL2, FTCD, COPS3, AMOTL1, NFKBIL1, ZBED4, BRD3, BEST3, SH3RF2, SF3A1, H2BC15, GSTCD, BSDC1, TPH2, CYP4V2, ZNF175, SMIM15, LENG8, RASSF4, BCL10, TOM1L2, TIA1, API5, ZNF639, HSP90AB1,
UBE2Q1, PSMF1, DCTN6, XPO5, S100PBP, IFI6, PTK7, KCTD21, WDR87, RNF150, GALM, MRPS34, LTN1, BNIP1, TRMT2A, PAK1, PACS2, ITPKA, HDAC8, NDUFS2, SRCAP, KLHDC10, RPS24, ZBED8L, SETMAR,
COQ8A, SLBP, CDKN2C, SLC39A6, TSEN54, TCAF1, RCOR1, ZNF8, IFI30, SLC60A2, THUMPD1, FBN3, XPR1, AGPAT4, CCNI, TMEM167B, ATP5F1B, ADIPOR2, POLM, PTPN2, MAP2K5, TMEM161B, MLKL, EMC4, FOXO1,
MTHFS, INTS12, PHLDA3, MRPS31, KLLN, CLIC4, TMED1, VIM, PKDCC, PKIA, NEU3, LONP2, ABITRAM, HSPD1, WDR12, ATP11C, SSTR5, P3H4, AHCY, FAM114A2, LIX1, KMT2D, HIBCH, BAZ2A, ZMYM5,
COMMD3, USP53, FBXW8, EFNB3, MAP3K10, KLHDC8B, LDLR, LIMK2, C22orf39, OGDH, NUP107, UBA1, RALGAPA1, DEF8, SPOCD1, TIPRL, MRPL19, UBE2D3, THADA, ANO8, MYH9, CCDC59, KRT18, TLCD1, GFUS,
SLC25A40, MED29, RBM28, METAP1, SELENOM, ISY1, MARS1, RAB11FIP5, HAUS5, SLC12A1, OGFOD2, RNF115, ABCA3, ZNF564, NEURL2, MESD, ZNF133, MFSD6, LGALS3BP, PEX11A, FAF2, MRPL46, ODAD4, LAS1L, FRA10AC1,
STOML2, RPS17, KLHL22, NDEL1, BMI1, CSK, TMEM100, CYP2E1, ADAT2, PDE1B, LONRF1, ZNF862, DPYSL2, FKBP3, IPO7, ACAD10, CWC27, RASGRF1, PDSS2, PPP2R5C, CYB561A3, PPRC1, EP300, RAD52, TBC1D16,
RESF1, GPAM, CEMIP, NCSTN, SLC30A10, FAM151B, VPS51, AKAP9, POLR1C, CIZ1, METTL15, SF3A3, PRELID2, MCM7, FANCM, METTL3, CHD8, ELP4, GTF2I, ARPP19, HNRNPUL1, FIG4, POLDIP2, AURKAIP1, DMTF1,
RPL36, NUP54, XTBD1, SMAD1, SNAPC5, USP40, CHN1, WWOX, ITPR1, F3, TAP2, PRSS27, HYCC2, ZNF581, UBE2A, TCP11L2, CFDP1, APOBEC3C, LZIC, SIAH1, HMGA2, KDSR, GDF15, NFATC4, FXN,
MRPS2, THAP8, NDUFS7, NOL8, FAM24B, DDB2, NMT1, GDNF, LTA4H, NREP, RPLP0, STMN3, PAM, GBA1, INO80B, RCAN2, CACYBP, SRRT, MICALL1, CABLES2, ZNHIT3, NKAP, APC, CBX4, RBM7,
RNF43, COL6A1, ALG10, NF1, MXRA7, SYP, RLF, ZHX3, SYT7, MIA3, WDPCP, COL6A2, HLA-DQA1, HSF2BP, NFKB2, LATS1, KCNK1, ULBP1, B4GALNT1, RGS10, FAM218A, MBD1, EEF1D, LCN15, POLE3,
TRIM46, PCED1A, HMGN1, SIRT6, URB2, RBL1, ZNF205, ZNF562, TTC33, AMBRA1, VWDE, TRIM41, BACH2, RPS15A, SUOX, TMEM9B, ADAP2, NCBP2L, RRAS, COASY, SRSF7, CFAP210, NCAM1, VRK3, RPL22,
NPAS3, ITSN1, KANSL2, NCOA7, ZNF680, ZNF461, R3HCC1, VMA12, PSME3, PLK3, NDUFC2, WDFY1, ADAMTS1, SNAP47, PPIP5K2, ANXA5, NDUFA9, TBX21, RPL7L1, MRPL4, IGSF9, RNF146, TXNDC17, ZFYVE9, INO80,
ETFA, MDM2, VPS4B, ECSIT, SLCO5A1, TIGD1, SGPL1, THEM4, JMJD4, C1GALT1C1L, POLDIP3, PIGU, SIK3, CABYR, PLD3, SMIM13, HPF1, FHIP2B, GLOD4, CEP89, CBX1, BEND6, DBF4B, MAST4, DPYSL3,
ZNF585B, ZNF668, STAP2, FAM228B, KYAT1, DNAH3, FGD6, DOCK7, UBE3C, LAPTM4A, CACNB1, ZNF84

Transcription factor: ZNF324 (zinc finger protein 324)
